alpha-2-plasmin inhibitor deficiency
Rattus norvegicus, Alliance of Genome Resources disease annotations

A hemorrhagic disease that has material basis in mutation in the PLI gene. It is characterized by a hemorrhagic tendency presenting from childhood with prolonged bleeding and ecchymoses following minor trauma and spontaneous bleeding episodes.

Identifier: DOID:0060601
Synonyms: antiplasmin deficiency; anti-plasmin deficiency, congenital; antiplasmin deficiency, congenital; plasmin inhibitor deficiency; SERPINF2-related condition
Parent terms: is a autosomal recessive disease; is a hemorrhagic disease
Evidence codes: IEA electronic annotation

Associated genes (1):
- Serpinf2 (serpin family F member 2): implicated via orthology, IEA based on SERPINF2 (Hsa), Serpinf2 (Mmu)
